Organism: Xenopus tropicalis
Source: Alliance of Genome Resources disease annotations
Evidence codes: IEA electronic annotation

Associated genes (1):
- prrt2 (proline-rich transmembrane protein 2): implicated via orthology, IEA based on PRRT2 (Hsa), Prrt2 (Mmu)

Disease: episodic kinesigenic dyskinesia 1
A dystonia characterized by recurrent brief involuntary hyperkinesias triggered by sudden movements that has material basis in autosomal dominant inheritance of heterozygous mutation in the proline-rich transmembrane protein 2 gene (PRRT2) on chromosome 16p11.
Identifier: DOID:0090053
Synonyms: dystonia 10; DYT10; EKD1; Familial Paroxysmal Dystonia; Familial Paroxysmal Kinesigenic Dyskinesia; Paroxysmal kinesigenic choreoathetosis
Parent terms: is a autosomal dominant disease; is a Episodic Kinesigenic Dyskinesia
